# AC023085.1

Organism: Homo sapiens
Source: miEAA, NPInter mature

microRNAs (32):
- hsa-miR-103a-2-5p
- hsa-miR-129-5p
- hsa-miR-135b-5p
- hsa-miR-136-3p
- hsa-miR-140-3p
- hsa-miR-155-3p
- hsa-miR-186-3p
- hsa-miR-190a-5p
- hsa-miR-190b-5p
- hsa-miR-199a-5p
- hsa-miR-199b-5p
- hsa-miR-214-5p
- hsa-miR-22-3p
- hsa-miR-224-5p
- hsa-miR-296-3p
- hsa-miR-299-3p
- hsa-miR-330-3p
- hsa-miR-365a-3p
- hsa-miR-365b-3p
- hsa-miR-374a-3p
- hsa-miR-374b-3p
- hsa-miR-378a-5p
- hsa-miR-378b
- hsa-miR-378c
- hsa-miR-378d
- hsa-miR-378e
- hsa-miR-378f
- hsa-miR-378h
- hsa-miR-378i
- hsa-miR-422a
- hsa-miR-495-3p
- hsa-miR-5688
